# L-tryptophan transmembrane transporter activity

Organism: Xenopus tropicalis
Source: Gene Ontology annotations
Aspect: molecular function
Evidence codes: IEA electronic annotation

Enables the transfer of L-tryptophan from one side of a membrane to the other. Tryptophan is 2-amino-3-(1H-indol-3-yl)propanoic acid.

Genes annotated directly (2):
- slc16a10 (solute carrier family 16 member 10): enables, IEA
- slc16a2 (solute carrier family 16, member 2 (thyroid hormone transporter)): enables, IEA

Identifier: GO:0015196
Synonyms: L-tryptophan permease activity
Parent terms: is a aromatic amino acid transmembrane transporter activity; is a L-amino acid transmembrane transporter activity
